# rhabdomyosarcoma cell

Organism: Homo sapiens
Source: TISSUES (Jensen lab), knowledge channel; confidence from 1 to 5
Aspect: BrendaTissueOBO

Malignant tumour (sarcoma) derived from striated muscle.

Genes annotated directly: confidence 4, UniProtKB-RC (26):
FOXO3 GPSM1 TTN CYB5D2 PKM BCL2L2-PABPN1 FOXO1 TGS1 YIPF2 COL19A1 MDM2 HAUS3 KTN1 XPO5 BCL2L2 TCEA3 TGIF1 NEUROD1 SCARB1 PISD PPP2R3C LARP6 TRIM5 DEPDC1 SPDL1
NFATC4

Identifier: BTO:0001802
Parent terms: is a sarcoma cell; is a skeletal muscle cancer cell
